histone H4K20 monomethyltransferase activity
Caenorhabditis elegans, Gene Ontology annotations

Catalysis of the reaction: L-lysyl20-[histone H4] + S-adenosyl-L-methionine = H+ + N6-methyl-L-lysyl20-[histone H4] + S-adenosyl-L-homocysteine. This reaction is the addition of a methyl group to the unmethylated lysine residue at position 20 of histone H4, producing histone H4K20me.

Identifier: GO:0140944
Synonyms: histone H4K20 monomethylation; histone lysine N-monomethyltransferase activity (H4-K20 specific)
Parent terms: is a histone H4K20 methyltransferase activity
Aspect: molecular function
Evidence codes: EXP inferred from experiment; IEA electronic annotation; IMP mutant phenotype

Genes annotated directly (1):
- set-1 (Histone-lysine N-methyltransferase set-1;SET domain-containing protein): enables, IMP PMID:22393255; EXP PMID:23028348; IEA
